microRNA set: negative regulation of blood vessel endothelial cell proliferation involved in sprouting angiogenesis (GO:1903588)
Species: Rattus norvegicus
Database: miEAA, GO Annotations indirect mature

microRNAs (1):
rno-miR-107-3p
